# GOBP_RESPONSE_TO_GROWTH_HORMONE

Organism: Mus musculus
Source: MSigDB 2026.2.Mm, GO biological process

response to growth hormone

Members (36):
Leprot Pik3r1 Pxn Irf1 Akt1 Cacybp Rnf7 Gdf15 Ghr Tyk2 Pnpt1 Mbd5 Jak3 Igf1 Cul5 Ghsr Stat5a Socs2 Star Ass1 Stat3 Jak1 Stat6 Adrm1 A1bg
Cps1 Hmgcs2 Stat5b Ptk2 Igfbp5 Gh Abcc2 Phex Shoc2 F7 Jak2

Exact source: GO:0060416
